microRNA set: response to antibiotic (GO:0046677)
Species: Homo sapiens
Database: miEAA, GO Annotations indirect mature

microRNAs (466):
hsa-let-7a-3p, hsa-let-7b-3p, hsa-let-7b-5p, hsa-let-7f-1-3p, hsa-let-7f-2-3p, hsa-miR-101-3p, hsa-miR-106a-5p, hsa-miR-106b-5p, hsa-miR-107, hsa-miR-10a-5p, hsa-miR-10b-5p, hsa-miR-1185-1-3p, hsa-miR-1185-2-3p, hsa-miR-1199-5p, hsa-miR-1207-5p, hsa-miR-1225-3p, hsa-miR-1226-3p, hsa-miR-1228-3p, hsa-miR-1228-5p, hsa-miR-1233-3p, hsa-miR-1233-5p, hsa-miR-1244, hsa-miR-1247-3p, hsa-miR-1249-5p, hsa-miR-1250-3p,
hsa-miR-1252-5p, hsa-miR-1255a, hsa-miR-1255b-5p, hsa-miR-125a-5p, hsa-miR-125b-1-3p, hsa-miR-125b-5p, hsa-miR-126-5p, hsa-miR-1264, hsa-miR-127-5p, hsa-miR-1270, hsa-miR-1273h-5p, hsa-miR-1277-5p, hsa-miR-1278, hsa-miR-128-3p, hsa-miR-1282, hsa-miR-1285-3p, hsa-miR-1296-3p, hsa-miR-1297, hsa-miR-1305, hsa-miR-1321, hsa-miR-1322, hsa-miR-1323, hsa-miR-1324, hsa-miR-135a-5p, hsa-miR-139-5p,
hsa-miR-141-5p, hsa-miR-143-3p, hsa-miR-145-5p, hsa-miR-148a-3p, hsa-miR-148b-3p, hsa-miR-149-3p, hsa-miR-150-3p, hsa-miR-150-5p, hsa-miR-151a-5p, hsa-miR-152-3p, hsa-miR-155-3p, hsa-miR-15a-5p, hsa-miR-15b-5p, hsa-miR-16-5p, hsa-miR-17-5p, hsa-miR-1827, hsa-miR-183-5p, hsa-miR-185-5p, hsa-miR-186-5p, hsa-miR-18a-5p, hsa-miR-18b-5p, hsa-miR-1909-3p, hsa-miR-1910-3p, hsa-miR-192-3p, hsa-miR-194-3p,
hsa-miR-195-5p, hsa-miR-1972, hsa-miR-19a-3p, hsa-miR-19b-3p, hsa-miR-200a-3p, hsa-miR-200c-5p, hsa-miR-202-3p, hsa-miR-204-5p, hsa-miR-205-3p, hsa-miR-2052, hsa-miR-208a-3p, hsa-miR-208b-3p, hsa-miR-20a-5p, hsa-miR-20b-5p, hsa-miR-2110, hsa-miR-2113, hsa-miR-2115-3p, hsa-miR-214-3p, hsa-miR-214-5p, hsa-miR-216a-5p, hsa-miR-218-5p, hsa-miR-219a-1-3p, hsa-miR-219a-2-3p, hsa-miR-221-3p, hsa-miR-222-3p,
hsa-miR-223-3p, hsa-miR-224-3p, hsa-miR-224-5p, hsa-miR-23a-3p, hsa-miR-23b-3p, hsa-miR-24-3p, hsa-miR-2467-3p, hsa-miR-25-3p, hsa-miR-26a-1-3p, hsa-miR-26a-5p, hsa-miR-26b-5p, hsa-miR-27a-3p, hsa-miR-28-3p, hsa-miR-28-5p, hsa-miR-29a-3p, hsa-miR-29b-3p, hsa-miR-29c-3p, hsa-miR-300, hsa-miR-3065-5p, hsa-miR-3074-5p, hsa-miR-30a-5p, hsa-miR-30b-3p, hsa-miR-30b-5p, hsa-miR-30c-5p, hsa-miR-30d-5p,
hsa-miR-30e-5p, hsa-miR-3117-5p, hsa-miR-3125, hsa-miR-3127-3p, hsa-miR-3133, hsa-miR-3145-5p, hsa-miR-3165, hsa-miR-3174, hsa-miR-3182, hsa-miR-3185, hsa-miR-3190-5p, hsa-miR-32-3p, hsa-miR-32-5p, hsa-miR-3201, hsa-miR-324-3p, hsa-miR-324-5p, hsa-miR-330-3p, hsa-miR-335-3p, hsa-miR-335-5p, hsa-miR-339-5p, hsa-miR-340-5p, hsa-miR-34a-5p, hsa-miR-34b-3p, hsa-miR-34c-5p, hsa-miR-3529-3p,
hsa-miR-3606-5p, hsa-miR-3609, hsa-miR-361-5p, hsa-miR-3612, hsa-miR-3614-5p, hsa-miR-3617-5p, hsa-miR-362-5p, hsa-miR-3620-3p, hsa-miR-3622a-3p, hsa-miR-3622b-3p, hsa-miR-363-3p, hsa-miR-3658, hsa-miR-3662, hsa-miR-367-3p, hsa-miR-3674, hsa-miR-3689a-3p, hsa-miR-3689b-3p, hsa-miR-3689c, hsa-miR-3692-3p, hsa-miR-371a-5p, hsa-miR-373-3p, hsa-miR-374a-3p, hsa-miR-375-3p, hsa-miR-376c-3p, hsa-miR-377-3p,
hsa-miR-377-5p, hsa-miR-378a-3p, hsa-miR-381-3p, hsa-miR-3916, hsa-miR-3926, hsa-miR-3929, hsa-miR-3943, hsa-miR-410-3p, hsa-miR-421, hsa-miR-425-5p, hsa-miR-4257, hsa-miR-4266, hsa-miR-4269, hsa-miR-4270, hsa-miR-4271, hsa-miR-4272, hsa-miR-4276, hsa-miR-4282, hsa-miR-4286, hsa-miR-4303, hsa-miR-4306, hsa-miR-4307, hsa-miR-432-5p, hsa-miR-4327, hsa-miR-4421,
hsa-miR-4433a-3p, hsa-miR-4433b-3p, hsa-miR-4434, hsa-miR-4438, hsa-miR-4441, hsa-miR-4465, hsa-miR-4470, hsa-miR-4486, hsa-miR-4504, hsa-miR-4510, hsa-miR-4514, hsa-miR-4516, hsa-miR-4531, hsa-miR-4537, hsa-miR-454-3p, hsa-miR-455-3p, hsa-miR-4635, hsa-miR-4644, hsa-miR-4649-3p, hsa-miR-4649-5p, hsa-miR-4650-5p, hsa-miR-4651, hsa-miR-4659a-3p, hsa-miR-4659b-3p, hsa-miR-4666a-3p,
hsa-miR-4677-3p, hsa-miR-4679, hsa-miR-4682, hsa-miR-4683, hsa-miR-4692, hsa-miR-4694-3p, hsa-miR-4697-3p, hsa-miR-4699-5p, hsa-miR-4703-3p, hsa-miR-4711-3p, hsa-miR-4722-5p, hsa-miR-4724-5p, hsa-miR-4725-3p, hsa-miR-4728-5p, hsa-miR-4729, hsa-miR-4732-5p, hsa-miR-4736, hsa-miR-4739, hsa-miR-4742-5p, hsa-miR-4756-5p, hsa-miR-4763-3p, hsa-miR-4768-3p, hsa-miR-4776-3p, hsa-miR-4778-3p, hsa-miR-4786-5p,
hsa-miR-4789-5p, hsa-miR-4793-3p, hsa-miR-4795-5p, hsa-miR-4797-5p, hsa-miR-483-3p, hsa-miR-484, hsa-miR-485-5p, hsa-miR-491-5p, hsa-miR-495-3p, hsa-miR-496, hsa-miR-497-3p, hsa-miR-499a-5p, hsa-miR-499b-5p, hsa-miR-5003-5p, hsa-miR-500a-3p, hsa-miR-500b-5p, hsa-miR-501-5p, hsa-miR-5010-3p, hsa-miR-504-5p, hsa-miR-505-5p, hsa-miR-508-5p, hsa-miR-5089-5p, hsa-miR-513b-3p, hsa-miR-518c-3p, hsa-miR-5192,
hsa-miR-5193, hsa-miR-5196-3p, hsa-miR-5197-5p, hsa-miR-519d-3p, hsa-miR-522-3p, hsa-miR-526b-3p, hsa-miR-526b-5p, hsa-miR-541-3p, hsa-miR-542-3p, hsa-miR-548a-5p, hsa-miR-548ab, hsa-miR-548ad-5p, hsa-miR-548ae-5p, hsa-miR-548ah-5p, hsa-miR-548ak, hsa-miR-548am-5p, hsa-miR-548ap-5p, hsa-miR-548aq-5p, hsa-miR-548ar-5p, hsa-miR-548as-3p, hsa-miR-548as-5p, hsa-miR-548at-5p, hsa-miR-548au-5p, hsa-miR-548av-5p, hsa-miR-548ay-5p,
hsa-miR-548b-5p, hsa-miR-548bb-5p, hsa-miR-548c-5p, hsa-miR-548d-5p, hsa-miR-548h-5p, hsa-miR-548i, hsa-miR-548j-5p, hsa-miR-548k, hsa-miR-548l, hsa-miR-548o-5p, hsa-miR-548s, hsa-miR-548w, hsa-miR-548y, hsa-miR-550a-3p, hsa-miR-552-5p, hsa-miR-555, hsa-miR-556-3p, hsa-miR-556-5p, hsa-miR-5580-3p, hsa-miR-5587-3p, hsa-miR-559, hsa-miR-5590-5p, hsa-miR-561-3p, hsa-miR-568, hsa-miR-5680,
hsa-miR-5682, hsa-miR-5688, hsa-miR-5692a, hsa-miR-5693, hsa-miR-5696, hsa-miR-5699-3p, hsa-miR-5702, hsa-miR-5703, hsa-miR-571, hsa-miR-579-3p, hsa-miR-582-5p, hsa-miR-590-3p, hsa-miR-600, hsa-miR-605-5p, hsa-miR-6074, hsa-miR-608, hsa-miR-6086, hsa-miR-6089, hsa-miR-610, hsa-miR-612, hsa-miR-6126, hsa-miR-6127, hsa-miR-6129, hsa-miR-6130, hsa-miR-6133,
hsa-miR-6134, hsa-miR-620, hsa-miR-622, hsa-miR-638, hsa-miR-641, hsa-miR-6499-3p, hsa-miR-650, hsa-miR-6500-3p, hsa-miR-6502-3p, hsa-miR-6504-3p, hsa-miR-6505-5p, hsa-miR-6508-5p, hsa-miR-651-3p, hsa-miR-6511a-5p, hsa-miR-6512-3p, hsa-miR-6516-5p, hsa-miR-654-5p, hsa-miR-656-3p, hsa-miR-660-3p, hsa-miR-661, hsa-miR-663a, hsa-miR-664b-3p, hsa-miR-665, hsa-miR-6715b-5p, hsa-miR-6720-5p,
hsa-miR-6722-3p, hsa-miR-6729-5p, hsa-miR-6731-5p, hsa-miR-6740-3p, hsa-miR-6748-3p, hsa-miR-6749-3p, hsa-miR-6751-3p, hsa-miR-6751-5p, hsa-miR-6752-5p, hsa-miR-6753-5p, hsa-miR-6754-5p, hsa-miR-6755-3p, hsa-miR-6756-3p, hsa-miR-6756-5p, hsa-miR-6758-3p, hsa-miR-6760-5p, hsa-miR-6765-3p, hsa-miR-6766-5p, hsa-miR-6768-5p, hsa-miR-6778-5p, hsa-miR-6779-5p, hsa-miR-6780a-5p, hsa-miR-6780b-5p, hsa-miR-6785-5p, hsa-miR-6797-5p,
hsa-miR-6798-3p, hsa-miR-6799-5p, hsa-miR-6800-5p, hsa-miR-6803-5p, hsa-miR-6807-5p, hsa-miR-6808-3p, hsa-miR-6808-5p, hsa-miR-6817-3p, hsa-miR-6825-5p, hsa-miR-6826-3p, hsa-miR-6832-5p, hsa-miR-6835-5p, hsa-miR-6842-5p, hsa-miR-6847-5p, hsa-miR-6849-3p, hsa-miR-6859-5p, hsa-miR-6864-5p, hsa-miR-6865-3p, hsa-miR-6871-3p, hsa-miR-6873-3p, hsa-miR-6879-3p, hsa-miR-6880-5p, hsa-miR-6882-5p, hsa-miR-6883-5p, hsa-miR-6888-5p,
hsa-miR-6893-5p, hsa-miR-7-1-3p, hsa-miR-7-2-3p, hsa-miR-7106-5p, hsa-miR-7110-3p, hsa-miR-7110-5p, hsa-miR-7113-5p, hsa-miR-7150, hsa-miR-7151-3p, hsa-miR-7152-5p, hsa-miR-7160-5p, hsa-miR-758-3p, hsa-miR-760, hsa-miR-765, hsa-miR-766-3p, hsa-miR-766-5p, hsa-miR-767-5p, hsa-miR-7703, hsa-miR-7843-3p, hsa-miR-7850-5p, hsa-miR-8054, hsa-miR-8055, hsa-miR-8067, hsa-miR-8071, hsa-miR-8085,
hsa-miR-8485, hsa-miR-873-5p, hsa-miR-889-3p, hsa-miR-9-5p, hsa-miR-92a-1-5p, hsa-miR-92a-2-5p, hsa-miR-92a-3p, hsa-miR-92b-3p, hsa-miR-93-5p, hsa-miR-935, hsa-miR-937-5p, hsa-miR-939-3p, hsa-miR-940, hsa-miR-944, hsa-miR-95-5p, hsa-miR-98-3p
